Organism: Rattus norvegicus
Source: Rat Genome Database disease ontology annotations
Evidence codes: IDA direct assay; IEP expression pattern; IMP mutant phenotype; ISO sequence orthology

Genes annotated directly (215):
- Sparc: ISO from CTD PMID:20714283
- Kcnc4: IMP PMID:17855600
- Cacna2d1: ISO from CTD PMID:11245671
- Adora1: IDA PMID:20065990
- Enpp2: treatment, IMP PMID:20392816
- Trpv1: IEP PMID:21958434; ISO from CTD PMID:12151517 | treatment, IMP PMID:15615864; IMP PMID:15837818; IMP PMID:16420034; 1 more
- Gja1: IEP PMID:23374942; ISO from CTD PMID:34286406 | treatment, IMP PMID:24631560
- Dusp6: treatment, IEP PMID:22901764
- Gad1: IEP PMID:27277808 | treatment, ISO PMID:26752351
- Map2k3: onset, ISO PMID:19427893
- Erbb4: IEP PMID:30989724
- Crcp: IEP PMID:12895509
- Nos1: IEP PMID:23909597; ISO from CTD PMID:19300402
- Ppp2ca: IMP PMID:26732138
- Tnfrsf1b: IMP PMID:22652595; ISO PMID:18463260
- Jak2: IMP PMID:18636982 | treatment, ISO PMID:23511693
- Ctss (cathepsin S): IMP PMID:22213084; ISO PMID:21802389
- Il6r: IEP PMID:23953943
- Adra1a: IEP PMID:10841349
- Gria1: treatment, ISO PMID:27816787
- P2rx2: ISO from CTD PMID:19383439
- C3: IEP PMID:23588254
- F2r: IDA PMID:11877315; ISO PMID:12717003 | severity, ISO PMID:19674841
- Il2: IEP PMID:22189457; IMP PMID:12755376 | treatment, IDA PMID:18423867
- Il1b: IDA PMID:15317861; IDA PMID:22265659; IDA PMID:23159984; 2 more
- Drd3: ISO from CTD PMID:20433900
- Il18: treatment, IMP PMID:19036970
- Gper1 (G protein-coupled estrogen receptor 1): ISO from CTD PMID:25280432
- Adm: IDA PMID:17043245; ISO from CTD PMID:17043245
- Ptger4: treatment, IMP PMID:20423341
- Npy: treatment, IEP PMID:19556004
- Agt: ISO from CTD PMID:9613798
- Gfra1: IDA PMID:16464682
- Nos2: ISO from CTD PMID:17989504
- Mfn2 (mitofusin 2): IEP PMID:28587902; ISO from CTD PMID:28587902
- Pnoc: IDA PMID:31932450; ISO from CTD PMID:12665541
- Nlgn2: IMP PMID:23891900
- Hnf1a: ISO from ClinVar PMID:25741868
- Tlr2 (toll-like receptor 2): IDA PMID:24204973; ISO PMID:17355971
- Mir381: treatment, IDA PMID:30142543
- Grin1: ISO from CTD PMID:27093858
- Prokr1: ISO from CTD PMID:16793879
- Ptafr: treatment, IMP PMID:16925995
- Trpc1: IMP PMID:19439599
- Itpr1: IEP PMID:25972297
- Htr2a: IDA PMID:20531396; IMP PMID:20039957; IMP PMID:25584948; 1 more
- Tgfbr1: IMP PMID:26645248
- Dlg4: IDA PMID:20531396
- Tcf7l2: ISO from CTD PMID:33607128
- Ptger1: IMP PMID:17413918; ISO from CTD PMID:11375261
- Prkcb: IDA PMID:16360284
- Ptges3 (prostaglandin E synthase 3): IMP PMID:16192391
- Il6: IEP PMID:18988309; IEP PMID:23953943; ISO from CTD PMID:10401557
- Ptger2: IMP PMID:17413918
- Pawr: treatment, IDA PMID:17179954
- Mapk3 (mitogen activated protein kinase 3): ISO from CTD PMID:12941468
- Tnf: IDA PMID:17459378; IEP PMID:16675114; IMP PMID:16675114; 5 more
- Esr1 (estrogen receptor 1): ISO PMID:19285805
- Fos: IEP PMID:22160634; ISO from CTD PMID:27093858
- Gal: ISO from CTD PMID:12787826
- Gdnf: ISO from CTD PMID:20457222
- Mapk8: ISO from CTD PMID:27093858
- Kmo: treatment, IMP PMID:26524415
- Camk2a: IMP PMID:18042863; ISO from CTD PMID:20053885
- Kng2: IDA PMID:20868656
- Ccr5: IEP PMID:18076762; IMP PMID:24589480; ISO PMID:22033364; 1 more
- Akr1b1: IDA PMID:12505670
- Cybb: ISO PMID:20679217
- Ntrk1: IMP PMID:17667845; IMP PMID:20351485
- Chrna7: ameliorates, IDA PMID:20619541
- Slc12a5: ISO from CTD PMID:20086212
- Mpz (myelin protein zero): ISO from CTD PMID:16676325
- Cxcl12: IDA PMID:28638088
- Vip: ISO from CTD PMID:12787826
- Aqp4: IEP PMID:16219025
- Mecp2: ISO from CTD PMID:33010341
- Prkg1 (protein kinase cGMP-dependent 1): treatment, ISO PMID:14973199
- Syn2: ISO from CTD PMID:18701217
- Il1rl1: ISO from CTD PMID:40097042
- Adrb1: IMP PMID:19283893
- Ano3: IMP PMID:23872594
- Prkcz: ISO from CTD PMID:27899695
- P2rx4: treatment, IMP PMID:29927790
- Prkcg: ISO from CTD PMID:19955894 | treatment, ISO PMID:12560106
- Src: IEP PMID:27394444
- Scn11a: ISO from CTD PMID:23264124
- Oprk1: treatment, IMP PMID:16924480
- Nefh: treatment, IEP PMID:21071147
- Ntf3: ISO from CTD PMID:15659614
- Cck: IDA PMID:15647484
- Capn2: treatment, IMP PMID:25150005
- F2: ISO PMID:16251448
- Crhr1: ISO from CTD PMID:28434951
- Aif1: IEP PMID:17284346; ISO from CTD PMID:27093858
- Mtor (mechanistic target of rapamycin kinase): IMP PMID:24382350
- Il1rn: IDA PMID:23092240; ISO from CTD PMID:15317861; ISO PMID:22933159 | severity, IMP PMID:10903985 | treatment, ISO PMID:17959986
- Ep300 (EP300 lysine acetyltransferase): IMP PMID:25263804
- Raf1: ISO from CTD PMID:18976650
- Stat3: treatment, IMP PMID:24098399
- Ptger3: IMP PMID:17413918
- Anxa1: IEP PMID:21990306; IMP PMID:9222544
- Kng1: ISO from CTD PMID:10401557
- Itga1: IMP PMID:14984413; IMP PMID:15836982
- Nectin1: IMP PMID:27394444
- Clcn1: ISO from ClinVar PMID:10430417
- Cxcr4: IMP PMID:28638088 | treatment, IMP PMID:30142543
- Cx3cl1: IDA PMID:19249394 | treatment, IEP PMID:22647647
- Hmgb1: ISO from CTD PMID:27474498 | treatment, IEP PMID:24077211; IMP PMID:30142543
- Pomc: treatment, IMP PMID:19934807
- Grk2: severity, IMP PMID:22796071 | treatment, IDA PMID:26935064; IEP PMID:25466829; IMP PMID:26064176
- Tac1: ISO from CTD PMID:10499367
- Abat: treatment, IMP PMID:24890317
- Adra2a: IMP PMID:17959985
- Ptgs1 (prostaglandin-endoperoxide synthase 1): IMP PMID:17413918; ISO from CTD PMID:17989504
- Alox5: ISO from CTD PMID:12582831
- Prkce: ISO from CTD PMID:11738263
- Mir15b: IDA PMID:28012171
- Esr2: IDA PMID:17056036; ISO PMID:19285805
- Mmp3: IMP PMID:22056600; ISO from CTD PMID:18754875
- Cnr2: ISO from CTD PMID:17572696
- Ntsr1: IDA PMID:22396077
- Mir17: severity, IMP PMID:26222740
- Tlr4: IMP PMID:20714435; ISO PMID:15809417; ISO PMID:24204973
- Tnfrsf1a: IMP PMID:12752784; IMP PMID:22652595; ISO PMID:20417692; 1 more | treatment, IEP PMID:24257399; IMP PMID:21712071
- Il1a: ISO from CTD PMID:12727271
- Cx3cr1: IEP PMID:22647647; IMP PMID:16324111; IMP PMID:19959384; 3 more
- Pthlh: ISO from CTD PMID:16769263
- Il10: IEP PMID:23957449; ISO from CTD PMID:17174526 | treatment, IDA PMID:22820166; ISO PMID:24077211
- Gfap: IEP PMID:16219025; ISO from CTD PMID:27093858
- Mir500: IEP PMID:27277808
- Ntrk2: IEP PMID:21958434; ISO PMID:12470870
- Pla2g4a: IMP PMID:16203828
- Mapk7: ISO from CTD PMID:17237256
- Edn1: ISO from CTD PMID:19429182; ISO PMID:23347081 | susceptibility, ISO PMID:15664691
- Sin3a: IEP PMID:17553988
- Hoxd1: ISO from CTD PMID:21151121
- Itga3: IMP PMID:14984413; IMP PMID:15836982
- Pdyn: ISO from CTD PMID:17670969
- Ptgs2: IMP PMID:15464832; ISO from CTD PMID:17112505
- Adk: IMP PMID:11423084; IMP PMID:9932716
- Tnfrsf11b: ISO from CTD PMID:16769263
- Cartpt (CART prepropeptide): ISO from CTD PMID:21167239
- Map1lc3a: IEP PMID:23665054
- Calca: IEP PMID:21958434; ISO from CTD PMID:12787826
- Cacna1h: ISO from CTD PMID:19577366
- Bdnf: IDA PMID:10779676; IEP PMID:21958434; IMP PMID:11425916; 4 more
- Csf3: treatment, ISO PMID:24253780
- Grin2b (glutamate ionotropic receptor NMDA type subunit 2B): ISO from CTD PMID:20042082 | treatment, IMP PMID:24204988
- P2rx3 (purinergic receptor P2X 3): ISO from CTD PMID:19383439
- Ephx2: IMP PMID:16962614
- Il33 (interleukin 33): IMP PMID:29329586
- Alox12 (arachidonate 12-lipoxygenase, 12S type): ISO from CTD PMID:12582831
- Nrg1: IEP PMID:22212401; IEP PMID:30989724
- P2ry12: IMP PMID:20136836; ISO PMID:20398327
- Oprm1: ISO from CTD PMID:17996026
- Mc4r: IEP PMID:20081244
- Trpc6 (transient receptor potential cation channel, subfamily C, member 6): IMP PMID:19439599
- Kcnq3: IEP PMID:23352759
- Penk: treatment, ISO PMID:23235561
- Hif1a: IEP PMID:18691814
- Grin2a: IDA PMID:29758384
- Cat: treatment, IEP PMID:23952340; IMP PMID:23658840
- Jak3: treatment, IEP PMID:21434883
- Il13: treatment, ISO PMID:11399514
- Htr7: IDA PMID:21843960; IMP PMID:21693130
- Ccr2: IEP PMID:22721162; IEP PMID:23511129; IMP PMID:18076762; 3 more
- Tph2: IMP PMID:27983993
- Kcnk2: ISO PMID:16675954
- Bdkrb1: IDA PMID:12927641; ISO PMID:12637034; ISO from CTD PMID:17989505
- Rgs4: treatment, IMP PMID:27641322
- Trpv4: ISO from CTD PMID:18234883
- Itga2: ISO from CTD PMID:18234883
- Cckbr: IMP PMID:15647484; ISO from CTD PMID:11880531
- Ccl2: IDA PMID:18419759; IEP PMID:21712071; IMP PMID:22531750; 2 more
- Bace1: IMP PMID:28012171
- Slc17a8: IEP PMID:22160634
- Cnr1: ISO from CTD PMID:17572696
- Cacna1i: IMP PMID:17112407
- Tacr1 (tachykinin receptor 1): ISO from CTD PMID:15964684
- Chrna5: ameliorates, IMP PMID:15652389
- Ngfr: treatment, IMP PMID:23324933
- Fto: treatment, ISO PMID:34102854
- Mc1r: ISO from CTD PMID:19996949
- Fcgr1a: ameliorates, IMP PMID:32510872
- Lepr: ISO from CTD PMID:29143802
- Becn1: IEP PMID:23665054
- Cacna1b: IDA PMID:17567797
- Trpa1: IMP PMID:18954467; ISO from CTD PMID:18234885 | treatment, IMP PMID:26393428; ISO PMID:27812120
- Thbd: ISO from CTD PMID:27474498 | treatment, ISO PMID:24004409
- Mapk9: ISO from CTD PMID:27093858
- Ager: ISO from CTD PMID:25014009 | treatment, IEP PMID:24077211; IMP PMID:25014009
- Mapk1: ISO from CTD PMID:12941468
- Mir96: treatment, IDA PMID:24234845
- Ccl5 (C-C motif chemokine ligand 5): IDA PMID:18656466; IEP PMID:18076762
- Ngf: IDA PMID:24095693; IMP PMID:11425916; IMP PMID:18448607; 2 more | treatment, IDA PMID:22839415; IMP PMID:27208420
- Il1r1: IMP PMID:19022353; ISO PMID:11585580
- Grm8: ISO PMID:17113112
- Bdkrb2 (bradykinin receptor B2): IMP PMID:10188975; IMP PMID:19300402; ISO from CTD PMID:17989505
- Itga5: IMP PMID:14984413; IMP PMID:15836982
- Itgb1: IMP PMID:14984413; IMP PMID:15836982
- Adra2c: IMP PMID:20007733
- Il17a: IDA PMID:23192794 | treatment, IMP PMID:23246025
- Csk: ISO from CTD PMID:16769263
- Avp: ISO from CTD PMID:9613798
- Epha4: IMP PMID:16959251
- Igf1: ISO from CTD PMID:9452187
- Dusp1: treatment, IDA PMID:22540262; IEP PMID:22901764
- Oprl1: IEP PMID:12106803
- Men1: IEP PMID:20369282
- Scn10a: IMP PMID:19070548; ISO from CTD PMID:16545521
- Prok2 (prokineticin 2): ISO from CTD PMID:16793879
- Comt: ISO PMID:20726980; ISO from CTD PMID:28195063
- Cxcr2 (C-X-C motif chemokine receptor 2): IMP PMID:19283893
- Insr: ISO from CTD PMID:18331706 | treatment, ISO PMID:23511693
- Cfl1: IEP PMID:24962708

Disease: Hyperalgesia
An increased sensation of pain or discomfort produced by mimimally noxious stimuli due to damage to soft tissue containing NOCICEPTORS or injury to a peripheral nerve.
Identifier: DOID:9002211
Synonyms: Allodynia; Allodynias, Tactile; Allodynias, Thermal; Hyperalgesia, Primary; Hyperalgesias; Hyperalgesia, Secondary
Parent terms: is a Pain; is a Somatosensory Disorders
